# sphingosine biosynthetic process

Organism: Homo sapiens
Source: Harmonizome dataset GO Biological Process Annotations 2023
Set type: biological process
Association: gene-biological process associations from curated gene annotations
Measurement: association by literature curation

The chemical reactions and pathways resulting in the formation of sphingosine (sphing-4-enine), trans-D-erytho-2-amino-octadec-4-ene-1,3-diol, a long chain amino diol sphingoid base that occurs in most sphingolipids in animal tissues. (Gene Ontology, GO_0046512)

Genes (14):
ABCA2 ACER1 ACER2 ACER3 ASAH1 ASAH2 GBA1 SPHK1 SPHK2 SPTLC1 SPTLC2 SPTLC3 SPTSSA SPTSSB

Link: http://amigo.geneontology.org/amigo/term/GO_0046512
